# bladder cancer, dataset: 7w0yo

Organism: Homo sapiens
Source: Enrichr library Enrichr Users Contributed Lists 2020
Set type: gene lists contributed by users
Resource: https://maayanlab.cloud/Enrichr

Genes (12):
- ASPM (assembly factor for spindle microtubules)
- CCNA2 (cyclin A2)
- CDC42 (cell division cycle 42)
- CENPE (centromere protein E)
- FEN1 (flap structure-specific endonuclease 1)
- MAD2L1 (mitotic arrest deficient 2 like 1)
- NCAPG (non-SMC condensin I complex subunit G)
- NSUN6 (NOP2/Sun RNA methyltransferase 6)
- PCNA (proliferating cell nuclear antigen)
- TOP2A (DNA topoisomerase II alpha)
- TPX2 (TPX2 microtubule nucleation factor)
- USP1 (ubiquitin specific peptidase 1)
